Organism: Rattus norvegicus
Source: Rat Genome Database disease ontology annotations
Evidence codes: ISO sequence orthology

Genes annotated directly (1):
- Cnp (2',3'-cyclic nucleotide 3' phosphodiesterase): ISO from ClinVar

Disease: Myopia 2
Identifier: DOID:9006289
Synonyms: MYOPIA 2, AUTOSOMAL DOMINANT; MYP2
Parent terms: is a myopia
